Organism: Homo sapiens
Source: Harmonizome dataset DGIdb Drug Targets 2026
Set type: drug
Association: protein-drug associations by data aggregation and curation
Measurement: association by data aggregation

Genes (26):
CACNG4, CACNG7, CACNG6, CACNG3, CACNG8, CACNG5, CACNA2D4, CACNA2D3, CACNG2, CACNB4, CACNB1, CACNB3, CACNA1E, CACNB2, CACNA2D2, CACNA1A, CACNG1, CACNA2D1, CACNA1I, CACNA1G, CACNA1B, CACNA1F, CACNA1D, CACNA1H, CACNA1S,
CACNA1C

Gene set: SULOCTIDIL
Link: https://dgidb.org/results?searchType=drug&searchTerms=SULOCTIDIL
